endocrine organ benign neoplasm
Homo sapiens, Harmonizome dataset DISEASES Text-mining Gene-Disease Association Evidence Scores

An organ system benign neoplasm that is located_in endocrine glands which secretes a type of hormone directly into the bloodstream to regulate the body. (Human Disease Ontology, DOID_0060089)

Set type: disease
Association: gene-disease associations from automated text-mining of biomedical literature
Measurement: association by text-mining

Genes (679):
REN, POMC, PRL, PTH, TRH, MEN1, AIP, CYP11B2, SST, NR3C2, IGF1, KCNJ5, CRH, GHRH, TG, CYP11B1, LGALS3, TSHB, GNRH1, SSTR5, PRKAR1A, ATP2B3, CALCA, PRCC, RET,
GNAS, ATP1A4, CHGA, CACNA1D, DRD2, INS, SSTR2, SSTR3, HSD3B1, NPPA, NR3C1, FLCN, SYP, KRT7, TP53, AVP, CDC73, SULT2A1, SSTR1, GAST, ALPG, ALPP, CLDN8, ALPL, PRKAR1B,
CASR, ATP1A1, SSTR4, NR5A1, CYP21A2, KRT19, CDKN1B, KCNK9, BSPRY, CCND1, PTTG1, TSHR, TBX19, GH1, MC2R, ACE, CDH16, SMUG1, S100A1, GHSR, PAM16, VIRMA, GRIP2, HSD11B2, AMACR,
RWDD3, GHR, PTHLH, CA9, PCNA, TFE3, PVALB, VIP, NIBAN1, SRMS, AVPR1B, ADCY2, STT3A, NKX2-1, CYS1, PRSS8, PPRC1, SCG5, EML2, GHRL, CDH1, TXNRD2, ESR1, MIB1, SMIM19,
TPO, TRHR, LEP, ENO2, CNTN5, SCRT1, PROP1, GCG, ZFP37, ASPH, PPY, MKI67, HYAL4, HRAS, MGMT, BMP4, GIP, GIPR, PTEN, ZNF138, ZNF708, TFF3, PAX8, ZBTB35, CITED1,
HEPN1, IRX2-DT, CLDN7, FGF2, NDUFA8, CALM3, IL36A, CALM2, CYP2B6, CALM1, CDKN2C, GAL, PCSK2, BGLAP, GFAP, TFEB, SYNGR3, HLA-DMA, CYP11A1, KRT20, AHR, HSD3B2, KCNK3, HHIPL1, PSMG4,
SNED1, SHBG, ADM, ITGA2, SRL, ACP6, CSNK1G2, ALB, ZNF132, LRIG2, ARG2, MINPP1, VEGFA, DNAH8, TGFB1, LHB, BFAR, IGF2, CDKN1C, PAX2, SLC5A5, TBP, CCDC6, TM7SF2, FH,
ACAP1, DIO2, SLC25A32, CD34, FDX1, MCM7, BIRC5, CDKN2D, GHDC, POU6F1, STAR, LIN7A, CHGB, PRLR, KRT8, RXRB, ZNF133, POU1F1, TFAP2E, MIR197, CYTL1, RHPN2, NAGS, HSD11B1, KCNA3,
SCGN, BAZ1A, SLC6A7, THADA, PBK, GAPDH, SNIP1, VDR, FNIP2, CTNNB1, ARHGAP9, SERPINA7, LILRA4, CAMK2G, FNIP1, RBM23, RNASEH2A, RDH10, CAMK1, NR4A2, NR0B1, PIDD1, ACTB, TRIM2, DIO1,
FXYD2, INHA, MRGPRX2, THRB, GADD45GIP1, PYGM, CDKN2A, CXCL12, PROM2, ORAI2, FGF1, RASSF1, S100A4, FSHB, BCL2L11, AMY2A, AGTR1, UBE2D3, ESR2, GHRHR, SDHD, AGT, NEUROD1, CLCNKB, ACTG1,
NR4A1, PGPEP1, SDHA, SEM1, NGF, KCNH7, ESM1, EMCN, PCYT1A, HTR4, LEPR, RASSF3, LCK, MIR346, ZNF331, PPARG, HIP1, ZNF143, MCM2, RASSF10, INSL5, SNX19, IGSF1, WIF1, SLC24A3,
AKT1, ITIH5, RASSF6, KCNK5, NRF1, EGFR, QPRT, ZFP42, BAG1, IGFBP3, CD83, CTSB, PCSK1, NPY, KCNK1, ERBB2, PTPRC, PGK1, NUSAP1, NR4A3, JPT2, LRRC4C, KRT14, CORT, KCNH6,
CEBPD, FOXE1, EGR4, ZNHIT2, ADAT2, FCGBP, MUCL1, SLC7A4, ZIC3, CRHR1, CAVIN2, CCDC34, NOP53, SERP1, SAV1, CTNS, MIR181C, GNPDA1, TERT, MRO, MT1X, RAD9A, B3GAT1, RFC2, RAB23,
AP1G1, OGN, KRAS, NTHL1, PDE8B, CKS2, RASSF2, AURKC, NID2, STK3, TPT1, EPHA5, PDE11A, MIR191, KNG1, KIN, MCM5, PRKCD, DDC, TDG, RASSF5, DPEP1, CCNG2, TRIB1, STK26,
TMEM127, RARB, VAPA, HOXD10, SNAP23, SHMT2, EPHA3, KLHL3, CAMK1D, GDF15, IGFBP6, EPHA7, DPP9, CD2BP2, MMP16, IL6ST, POU4F1, CRIPTO, GNAI2, WDHD1, ATP6AP2, EPHA1, MIR222, FGF4, DPP8,
ECM1, S100A11, VEGFC, LGALS1, UNK, PDE9A, XPR1, FLAD1, CRNN, RFX1, FANCB, MIR93, TOB1, MMP1, ARR3, KCNMA1, MIR221, THBS1, B4GALNT2, MIR100, NGFR, SLC2A1, EDN1, PPBP, TENM1,
RNF115, VDAC1, CYP17A1, GNRHR, SFMBT1, ANXA4, KDM4C, AQP6, SPAG9, OXA1L, INSR, TH, SLC4A3, KLK1, MUL1, SCG3, BMP15, CDC25B, UTS2, SDHAF2, LRP1B, EBAG9, MAL2, LIFR, ESRP1,
ANKRD2, THY1, PREB, SMAD4, HPN, THEM5, CA1, CACNA1H, FASLG, PAAF1, HAND2, EPHB2, LCMT2, PTGS2, EPHB4, KDM5C, KCNAB1, SAMD11, MGAM, POLR2A, SLC2A12, DNPEP, MIR210, KCNJ3, C1orf174,
GNAI3, ME3, PRAMEF12, AMY1A, AMY1B, AMY1C, UBE2D2, MITF, C19orf48P, ACSBG1, FXYD3, ZNF148, CIDEB, KIT, CDH6, S100P, MTOR, ATP5PF, TAS1R1, CD82, SENP1, RPS6KB2, CDKN1A, BOK, SLC49A4,
CA2, ABL2, AKAP9, SLCO2A1, KCNJ16, HNRNPF, LAP3, ELMO1, BTK, HUS1, MIR21, OCM2, HYAL2, OCM, MET, KCNE3, ROS1, MST1, HAS3, RNPEP, CAV1, PIK3CA, NNMT, HLTF, EGLN2,
GSK3A, BCL2L2, DDIT3, POLD1, KRT5, DPP4, CGB7, AP1M2, CGB5, SPAM1, VCL, PDCD5, ATP1A3, MIR183, H3-7, H3-3A, H3-3B, TRAF4, HLA-G, CGB3, CGB8, EPCAM, KRT4, TANK, TRAF5,
MIR26B, CTSH, IL17RC, PTK7, UPK3A, BIRC6, LRRC4, GSTA3, GSTA2, SSR2, TSGA10, GSTA4, PDPN, HCK, GSTA1, ZNF77, FBN2, ADGRV1, CD68, DEFB1, DHODH, GZMM, AKR1C3, IL13RA1, SCG2,
CTSK, ITGAV, TLK2, SDHB, SETD2, CLTC, RHEB, LRIG3, ARNT2, SERPINA6, MMUT, FOLH1, DNM2, GCM2, ST6GALNAC1, HAT1, TSPO, ENPEP, MATK, CDR2, ZNF350, MMP2, CRYBB2, PRLH, IRAK2,
HAS2, MIR31, POT1, KLK7, PTCH1, FSHR, COPS5, PDIA3, KLK6, TOMM20, MOCS2, MB, TK1, VAMP1, FST, CHST14, ST14, APOD, RGS5, S100A9, CGA, SLC1A5, NHS, GALR1, UBC,
SYCP3, GALR2, RCC1, MED28, RPSA, CSH1, RPS27A, MLANA, CKB, SYT1, TSC2, MC5R, BCL2A1, HSD17B1, TIMP2, IVD, GAS6, UNG, CYP24A1, IGFBP5, CDK6, DNMT3B, THRA, HNRNPDL, CSH2,
AKT3, P4HTM, MAP9, H2AX, POU5F1, AGTR2, SHMT1, CLDN3, SLC4A1, AK6, TFAM, TIMP4, DNTT, SOX3, SLC26A4, RHOD, UTS2R, CD5, ERG, TPRG1L, INA, KDM1A, MMP14, PRDX2, HOXB1,
LHCGR, ANXA2, MRPL49, CAMK2B, HNRNPC, CCKAR, NONO, CCK, UBB, PIK3C2A, RIPK2, ABCB1, FOSL1, RARA, OPA1, PTMS, ALDOB, ERBB4, CD6, ZKSCAN7, GRHL1, PDHX, ERBB3, TRPV5, PPIA,
CYBA, FRS2, GALP, RELA
